Organism: Homo sapiens
Source: Enrichr library PFOCR Pathways 2023
Set type: genes read from a pathway figure of a published paper
Resource: https://pfocr.wikipathways.org/

Genes (16):
ADO, BCL2, BID, CASP2, CASP3, CASP7, CASP9, DAXX, DIABLO, LIMK1, SPTAN1, TANK, TBK1, TNFRSF1B, TNFSF12, TRADD

Gene list: PMC6388629 F5
Study: PMC6388629
